# MYRFL (myelin regulatory factor like)

Organism: Homo sapiens
Source: ChEA3, ARCHS4 co-expression library
Content: the 300 genes whose expression follows the factor's most closely across public RNA-seq samples

Co-expressed genes (300):
SLC5A1, SI, MYO1A, MEP1B, CDHR2, FABP2, ENPEP, MEP1A, ACE2, HNF4G, SLC10A2, CPO, SLC6A19, FABP6, TMIGD1, APOBEC1, CDHR5, MOGAT2, TM4SF20, XPNPEP2, SLC7A9, ALDOB, MUC17, CLCA1, BTNL3,
PRAP1, MTTP, PLS1, GBA3, ACE, DEFA6, GUCA2A, MISP, RBP2, SLC15A1, DPEP1, BTNL8, GUCY2C, CHP2, ADGRG7, PRR15L, AMN, ITLN2, CLRN3, KRT20, TM6SF2, ANPEP, NAALADL1, EPS8L3, MALRD1,
SPINK4, TMEM253, SLC13A2, MUC13, PHGR1, CES2, MGAM, SLC23A1, SLC39A5, GUCA2B, CDX1, CDH17, DEFA5, TSPAN8, HHLA2, CREB3L3, SLC5A12, VIL1, BAIAP2L2, DGAT1, GPA33, REG4, PPP1R14D, ADAMDEC1, LGALS4,
LRRC66, NLRP6, MUC3A, TUBAL3, KCNJ13, DHRS11, SLC5A9, LRRC19, NHERF4, ENTPD8, ISX, ERICH4, MYH14, ACSL5, SDCBP2, KHK, PTPRH, CYP4F12, SELENOP, HEPH, CLDN15, APOA4, GNA11, REG3A, GCNT3,
EPCAM, C3orf85, USH1C, MS4A10, PLA2G2A, MALL, TRIM15, ZG16, HKDC1, PLCB3, PBLD, CUBN, AOC1, NR1I2, CLDN7, TMEM45B, PLB1, CYP4F2, TFF3, SLC13A1, CYP2C18, HNF4A, DMBT1, GDA, MAOA,
OAT, FAM3B, CCL25, AKR7A3, SULT1A2, SLC3A1, CDC42EP5, ST14, ALPI, SLC1A1, TMEM54, SOWAHA, SMPD3, POF1B, FUT3, TDP2, ENPP7, TMEM82, PCK2, SLC6A20, SLC28A1, OLFM4, CAPN5, FABP1, GPR160,
B3GALT5, GIPC2, MTMR11, ANO9, TRIM31, CGN, ABCG2, SMIM24, BCL2L15, TJP3, KLF5, PLEKHG6, SLC51B, CYP2J2, ANKS4B, GGT6, MYO15B, IL22RA1, CBLC, GATA5, URAD, TMEM236, GSTA1, TMEM92, PYY,
HSD11B2, MYO7B, PRSS8, CCL15-CCL14, IHH, CDX2, UGT2B17, ST6GALNAC1, RAB3IP, ARHGEF16, LRRC53, DQX1, TBX10, MUC2, SMIM22, CALML4, MYO1D, REEP6, ADTRP, MYO5B, SLC17A4, TMEM139, ANXA13, LGALS2, UNC5CL,
DPP4, HSD17B2, SLC9A3, CEACAM20, EPS8L2, KIF2B, CABS1, SULT1A4, TTC22, SPINT1, TBC1D28, SLC46A3, EPB41L4B, PRR15, B3GNT3, SLC67A1, TREH, SPATA31D1, AKAP4, ERBB3, OR10A6, OTC, RAB17, GOLGA6B, EPHX2,
SLC44A4, TPRN, SLC28A2, CTAGE1, CLDN3, TKFC, DUSP21, GARIN1B, SLC6A4, HOOK1, SRRM5, CD2AP, SPATA31F1, SLC51A, FAM3D, SPATA31D5P, GARIN3, MGAT4B, ELMO3, TXNDC2, ABO, CORO2A, IL17RE, TBC1D3P1, PPP1R2C,
SLC12A2, DDC, SPATA31D3, ACY1, SLC23A3, MGAM2, TRIM42, ODF1, SULT1B1, CYP3A5, TINAG, TMEM184A, LCT, SPATA3, TMC4, CCDC54, STAP2, VSIG10, SEC16B, NR1H4, CYBRD1, SPANXN5, CCDC196, SPATA31A1, RBM47,
PTK6, TCN2, TBC1D3P2, FAM187B, SPATA31A3, GTF2IP12, SPATA31A5, GARIN6, AGR2, TBC1D3G, GARIN5B, SPATA31C2, PDSS1P2, CDC50B, SACK1E, SAR1B, MARVELD3, PRM2, ATP8B1, MST1R, SCIN, CDH1, OR11K1P, PCK1, GOLGA6D
